microRNA set: Ankib1
Species: Mus musculus
Database: miEAA, NPInter mature

microRNAs (7):
- mmu-miR-463-3p
- mmu-miR-16-1-3p
- mmu-miR-20b-3p
- mmu-miR-17-3p
- mmu-miR-322-3p
- mmu-miR-101a-3p
- mmu-miR-497a-5p
